# Charcot-Marie-Tooth disease axonal type 2K

Organism: Xenopus tropicalis
Source: Alliance of Genome Resources disease annotations
Evidence codes: IEA electronic annotation

A Charcot-Marie-Tooth disease type 2 that has material basis in homozygous or compound heterozygous mutation in the GDAP1 gene on chromosome 8q.

Associated genes (2):
- gdap1 (ganglioside induced differentiation associated protein 1): implicated via orthology, IEA based on GDAP1 (Hsa), Gdap1 (Mmu)
- jph1 (junctophilin 1): implicated via orthology, IEA based on JPH1 (Hsa)

Identifier: DOID:0110167
Synonyms: ARCMT2K; autosomal recessive axonal Charcot-Marie-Tooth disease disease type 2K; autosomal recessive axonal CMT4C4; autosomal recessive Charcot-Marie-Tooth disease with hoarseness; Charcot-Marie-Tooth disease, autosomal dominant, type 2K; Charcot-Marie-Tooth disease, axonal, autosomal recessive, Type 2K
Parent terms: is a Charcot-Marie-Tooth disease type 2; is a autosomal dominant disease; is a autosomal recessive disease
